Organism: Homo sapiens
Source: Harmonizome dataset Pathway Commons Protein-Protein Interactions
Set type: interacting protein
Association: protein-protein associations from low-throughput or high-throughput protein-protein interaction data
Measurement: association by data aggregation

Genes (2027):
LUC7L2, CCT4, H2BC9, MAPK1, DDX54, PRDX2, HSPA2, MARK2, MTOR, PMPCB, CFL2, PSMG1, LARP4, H3C2, EIF4A3, MRPL2, PPT1, YTHDF2, CUX1, AP1S1, EEF1E1, LGALS3BP, DVL2, RPL29, SFPQ,
RPS19, CDH3, MYL4, NIPSNAP1, FUBP3, SLFN5, RPL26L1, MYBBP1A, ARHGEF2, H4C6, SFN, YBX3, NUMB, PLEC, SENP3, NF1, TNIK, MRPS22, CRY2, MRPS11, NUAK1, ARSB, TUBA4A, MAP3K4, FZD5,
ASF1A, GPRC5A, HBZ, ACTG1, BLOC1S2, CPSF6, KTN1, ESYT1, PRKAR2A, ACTR1B, ACP1, OCRL, VPS11, HDLBP, PSMD4, TFAM, TLN1, PSMB3, CLIC2, RPL27, WASH2P, RPL36AL, GOPC, NUP153, SNRPE,
NGRN, SND1, TALDO1, HNRNPR, IST1, MIDEAS, SLC7A5, ARL15, ARPC5, CISD2, AIMP1, LACTB, TUBB4B, MTPAP, PCNA, JUP, SUPT5H, FXR2, PSMB1, APPL2, RARS1, PABPC4, LASP1, JAK2, DYRK1A,
UBB, G6PD, NUP205, TJP2, LSM3, H3-4, PATL1, PRPF3, ARHGEF10L, NUMA1, DLAT, STAT5B, CLPB, RSPH14, BRD4, MRRF, MALSU1, MRPS7, MAPK6, MYO1B, STOX2, STEAP3, ATAD3A, TGOLN2, MBNL1,
SDHA, DUT, HTT, SNRPD3, LY9, ARHGEF1, RPL7, SLC25A22, CDC23, GANAB, MMAB, KRT31, NME1, ARHGEF26, CHEK1, IMMT, CHMP4B, UNC45A, MRPS34, SUPT16H, PIK3R2, ANP32A, TOP2A, ATP5ME, PTCD1,
NAT10, NOP58, ARF5, RAP1GDS1, HSPA5, SNX1, MYL12A, IMPDH2, PHB1, FEN1, ASCC2, HAUS3, NTRK1, GALE, EIF3J, TBL2, FCHO2, NUDT21, BYSL, YES1, YME1L1, FARSB, GNB1L, ILF3, SRSF3,
USP10, PPP6R3, TYK2, NUP210, MLLT1, FLNC, CDK3, MRPL9, MCM2, ABLIM3, DDX17, RPN2, MYL6, RPL7A, ARFGEF1, PKMYT1, SAFB2, SNRPB2, HAX1, MTRES1, RPA1, MOB1B, EIF3G, ADK, NOP16,
CHD4, SNX15, PSMA4, RANBP2, TMLHE, RPS13, ATP5PB, CUL3, MKI67, KRT7, RAN, COG4, MYOF, RHOT2, NUDC, HAUS1, EXOC7, DNAJA2, MET, ANKFY1, ABI1, HNRNPA1, ASCC3, LIN7C, ACADVL,
STK4, SET, MTREX, HSPA6, DDX18, CSE1L, TGFBR1, ALDOA, ACACA, CLTB, CAPRIN1, RRBP1, L1CAM, SRSF1, CPSF1, VPS16, CCT8, SHOC2, SPEG, FLNB, PSPC1, NRAS, IGF2BP2, HNRNPUL1, PRKAG2,
RARS2, HSPH1, PUM1, DNMT1, SLC25A1, MCCC2, MSH2, BRI3BP, PSMA5, NAPG, UBR4, RPL35, DIAPH1, TBC1D1, RPL30, GOLIM4, NEDD1, SERPINB4, MRPL48, PPIH, SCYL2, SUPV3L1, STAM, SRRM1, WASF1,
ZBTB8B, ZC3H4, SDHB, RAC1, DBT, HNRNPA2B1, CD22, COPG2, HMGB2, MRPS18B, ATP2A2, IDS, HGS, YIF1A, MSH6, TSLIG3A, MATR3, VPS4A, MRPL16, TRMT112, RPS10, RAB1B, STXBP2, SMAD4, ITGB1,
UBD, SEC23B, ACTA1, SDF4, IGHG1, MCM7, NDUFV2, RPL21, ATP6V1E1, DHX9, KRT16, HNRNPDL, RPL4, RACGAP1, ATP5F1A, DDX28, PIK3R4, RPL38, MAGEC2, MALT1, SERBP1, PNO1, YARS2, ALB, DDX20,
KIDINS220, PTGS2, UBE2N, ATXN2L, DLST, RFC4, MELK, DNM1, ESR1, STK39, EIF6, ILF2, CORO1C, AP2A1, RAVER1, CBR1, PSMD3, SH3GLB1, LARP1, ATXN1L, GALC, ARF6, MAP3K3, ANXA9, UBL5,
ECSIT, CFL1, RPS6, UNC93B1, SCAMP2, ATP9A, ARHGAP18, PIGK, MRPL15, LDHA, GAR1, NUP160, PRPS2, DCTN2, RUVBL1, ECI1, HDHD5, HSPD1, SH3BP1, ACSL3, SSR1, SCAMP4, U2AF1, PDCD10, STK3,
CCAR1, RPS2, SLK, GM2A, RPS6KA3, EXOC4, SRI, ATF2, HBA2, CASS4, NCAPG, PRKDC, MTDH, KRT3, UQCRFS1, MRPL46, RPL24, EIF3C, PHLDA2, DYNLRB1, RASAL3, MRPL24, CHCHD1, ANKHD1, RTCA,
PDPK1, GMPS, RANBP1, WASHC5, NOA1, SRSF10, SPTA1, MYO6, CAT, MRPL40, PPP1CA, GLP1R, LYZ, RTRAF, ACVR1, PGK1, STARD7, SRC, TRUB2, PTCD3, CLIC5, SNX12, PAFAH1B2, PTK2B, SNX17,
PRKD2, FBL, RAC2, MCM4, H2AC1, RPS18, NHP2, RTCB, EIF3H, SNX6, PSMD13, SSB, PCM1, UBE2NL, NAGLU, NDRG1, PRKACA, APOE, SEPTIN9, TRIM28, PSMC4, TAOK3, AKAP8, AP1G1, GCN1,
DNAJB11, SLC30A9, HEATR1, SLC3A2, VCP, MRM1, CCNT1, ERGIC2, COPZ1, ISCA1, TUBA1B, WLS, RPL27A, NLK, RPLP2, CDC37, CDK11B, GADD45GIP1, DDX21, CALCOCO2, ULK3, ALDH1L2, RAB7A, PLEKHF2, UBA52,
ADRM1, ABL2, VPS13B, SNAP91, CLPX, CAD, TGM3, AZI2, RPL6, SELENBP1, LRRK2, LAMTOR3, PDCD6, RPUSD4, KANK2, HSPE1, CSNK1D, CALM1, GBF1, FASTKD2, PCTP, NECAP2, ITPK1, GSTM1, SNX2,
DGKQ, ARAP3, YARS1, H1-10, RIPK2, VPS29, SERPINH1, PTBP3, DAB2, ACSL5, PSMD2, PRDX1, PRKAB1, RPL18A, SNRNP200, SPRR1A, EIF4H, RAB25, HBE1, LIMA1, MTHFD1, EHD4, KRT79, CELF2, LRRC47,
CDC42BPG, EIF5A, FBXO22, ACTR3, GOLGA7, UBE2M, BIN1, EIF2AK4, GAPVD1, MAPRE1, ITGAV, HNRNPF, CTTN, TAP2, LRBA, SRPK1, VPS45, SNX5, MRPS18A, PRKCSH, RNH1, CAPN1, CDK1, STXBP3, GFPT1,
PRKCA, CDIPT, HIP1R, ZWILCH, BTK, WDFY1, MAPK9, RAB43, MEA1, MYH9, TP53, CDK11A, XPO5, MAD2L1, PES1, PRKAG1, VAMP8, YLPM1, ATP6V1A, ACAP2, PGM3, SCRIB, TUBG1, ARPC4, RAB1A,
PRMT5, GAPDH, SYK, DNM2, RPS11, NAP1L1, COPB2, PHB2, TIAL1, MRPL19, MAPK3, SRSF5, TP53BP1, EEF1D, MAP3K11, SYNPO, RPL8, PPP2R1A, PTPN1, RPS6KA5, DTNBP1, ANXA2, EPN1, PSTPIP2, POP1,
LUZP1, POLR1A, ERBIN, RUNDC3A, ME2, SNX8, ABCF1, ANXA1, ARHGAP8, TGFBRAP1, RANGAP1, CHP1, SCARB2, AAK1, PSMD1, HNRNPAB, WDFY3, GLRX3, TNK2, PSMC5, RPS7, VPS35, CORO1B, SRP9, NF2,
STK16, RB1, TAF15, PTPN11, VPS39, LONP1, PMPCA, AFDN, RMND1, ACTB, NOP56, SIGMAR1, MLEC, YWHAG, CLINT1, SIPA1, AFG3L2, TBC1D4, RPL15, CHCHD3, LARP4B, H2BC13, TBK1, EPB41L5, BCR,
RBM14, CNBP, INTS1, TTI1, RCC1L, RBFA, WASF2, KRT14, TXN, PFDN2, PSMC6, LGALS1, SNF8, ZW10, VIM, FTSJ3, CANX, USP39, EXOC6, MRPS31, RAB11B, GRB2, PCBP1, CSK, MSN,
GOSR2, ACTN4, CAVIN1, VARS1, NPM1, PSMA1, TUBA1C, AKR7A2, SEC61B, RAB20, SNX27, HDAC6, EIF4E, MRPL32, MCM5, ASF1B, DNAJC13, URGCP, YKT6, PDIA4, VPS13A, ATG3, MTIF2, MRPS6, TUBA1A,
CAP1, IPO7, DIMT1, RBM27, UCK2, MAP4K2, SNRPF, RPL31, BUB3, GNB2, PTBP1, EXOSC10, QARS, HSD17B10, SPTAN1, IRF9, PPA1, CSNK1G3, RSU1, BLOC1S1, GTPBP1, RPS21, EIF4G2, ABLIM1, HOOK2,
LIMK1, IKBKE, THOC2, RPS4Y1, FLAD1, LMNA, HOOK1, NAA15, COMT, PGAM5, SRM, DAP3, SH3GLB2, RRAS, ATP5MG, LUC7L3, SRSF7, EXOC8, BAG2, PLEK2, TBC1D9B, TFB1M, NDUFS2, MRPS24, CAMK2B,
STON2, PPP2R1B, GOLGA2, FNBP1L, HP1BP3, TF, ACAT1, UGDH, SERAC1, SPR, SHD, AQP4, CCT7, NKIRAS2, S100A6, ZFPL1, CPLX1, FMR1, PPL, LRRFIP2, MCC, RPS20, AGFG1, ARAF, MYL12B,
PITPNA, MRPL49, CLIC1, EPB41, MDH2, TRIO, NDUFA2, ATG16L1, GOLPH3L, NSF, GMFB, SUCLA2, MARK1, NDUFB4, LARS1, MYL1, PMF1, SEC22B, STAT1, RAP1B, USO1, CDC42, ATP5F1C, NELL1, FUS,
NUP155, TARS2, PSMD12, DDX3X, CRY1, HNRNPU, RPL22, VDAC1, KRT2, RBM25, KRT80, ARCN1, PYGB, PPP2CA, NUP93, NSUN2, CYFIP2, BZW2, SHC1, HSPG2, H1-5, FYN, BROX, SCAP, SMCHD1,
MYO18A, STX5, CYFIP1, STX4, METTL17, HSPA4, CDK2, BMPR1A, SH3GL2, RBM4, PRPF6, QKI, VCL, SNX4, KLC2, RBX1, ENO1, NCLN, HDAC2, PSMB2, GEMIN4, SLC25A11, RALY, FSCN1, PPP1R12A,
FAU, DDX55, PTPRD, CAPZB, RPS23, PKN2, AP3D1, RAE1, TOP2B, NUP188, SMC3, TCP1, RPS26, NIBAN2, SF1, RPS28, KRT1, GRTP1, MDN1, GPI, TESK2, GNAI3, PSMD11, DOK2, KRT18,
RPS4X, ETFA, ARL6IP1, GTPBP4, HLA-B, SMC1A, MRPL1, KIF11, STOM, ERAL1, PSMD5, RAB10, LYPLA2, LBR, WDR5, APOB, KIF5B, EPB41L2, PELP1, HNRNPL, DECR1, NUP133, MRPS26, NAT1, TTC19,
SGF29, MRPS35, SLC25A12, RALA, HADHB, PSME3, MYO1D, MMS19, SCAMP3, RPL37A, TRMT10C, RPL5, USP9Y, CKAP5, ERLIN1, TFAP2A, UBE3C, PUS1, RABL2A, LTV1, CTSH, MCM6, TRAPPC3, RPN1, PTPN18,
BRD3, IQGAP1, PPP1R9B, VDAC3, PNPT1, HADHA, LYAR, SLC2A1, EEF1G, HACD3, TSC1, MAP2K2, PSMB5, FASTKD1, MYH10, ACOT13, HTRA1, PSMA3, TPM3, EXOC1, APOBEC3C, SLC25A6, RAB9A, PRPF31, VCAM1,
VPS33A, DDX39B, PNP, TSLIG3B, SF3B3, PRORP, SMU1, EIF3F, WASHC4, MACROH2A1, PSMB6, CAPNS1, VAV2, GRWD1, PSMB4, ANXA6, MSI2, PRDX4, STK38, RSL1D1, SF3B2, LSM14A, CPSF7, PSAP, SEL1L,
WEE1, PTP4A1, HDAC1, SNX7, ARF1, ST13, ZBTB8A, SEC24C, RPS3, TAOK2, EIF5, TUBB6, STK11, DYNC1I2, RPL37, MRPL41, ACTG2, MARS1, ITPR3, GRIA3, RPS3A, EPPK1, COX4I1, SAR1B, FGD4,
EGFR, PACSIN2, PIK3R3, DPPA2, AP3B1, UBC, THOC1, ECPAS, AP1G2, RAB35, LCP1, GALK1, STOML2, PRKAA2, MRPL14, SCAMP1, MMUT, HSP90B1, PKN3, EIF2S2, RAB18, EHD2, EIF2S3, ASAP3, SF3A3,
HNRNPH3, RPS26P11, KRT6A, PIN1, ACSF2, LSM6, TNK1, PRKCB, MYO3B, PDCD4, DDX47, TTN, EPHB4, CBL, ALDH2, RBBP4, CHMP6, RAB5C, RAB3GAP2, GNAQ, SEC61G, SARS2, GSK3A, PSMC3, TRMT6,
UBE2L3, OSBPL11, PAFAH1B3, ARL8B, RPL23A, TRIP12, SQSTM1, FN1, MAP2K4, USE1, PTGES3, CTNNA2, ILK, PCYOX1, DDX5, OLA1, CNOT1, RPS17, FGFR1, ARRB2, MOV10, MED4, DYNLL1, TRAP1, RPUSD3,
KIF2C, DOCK1, MRPS25, PDK3, CAMK1D, STAT6, PTPN12, NEK11, FUBP1, HNRNPA0, NDUFA9, RHOA, RPL13, FLOT2, SNRPB, EPHB1, OXSR1, S100A8, PFKP, EPHA2, NME4, SLC25A13, LAS1L, GRIN2B, NME2P1,
LAMP2, ATP6V1B2, HBG1, GSTT1, ROR1, ELMO3, ACTR1A, GOLT1B, GOLGB1, PLEKHA1, IPO5, NOP2, MRPL10, TYMS, STX17, CPNE1, ACLY, KRT36, WDR36, NACA4P, PIM1, AHNAK, ENGASE, VAC14, SNU13,
EIF3K, USP15, ERRFI1, MRPL58, RAPGEF1, OAT, STX18, EIF4G3, IARS1, GLDC, MRPL13, CCT6A, ARL5A, YWHAE, MAPK8, AURKB, SFXN1, TSG101, KRT4, RAB21, EDC3, MRPS5, PTPRF, ITGA5, ACO2,
PRMT1, STX3, VAV3, SNAP29, TPR, ADCK1, HMGA1, ZYX, STAU1, LSG1, MRPL28, MRPL39, KIF2A, NEU1, SNX14, MAP3K2, NCOR2, GBA1, ANAPC7, H1-4, ABR, KRT9, RO60, SACK1H, HSD17B4,
CSTA, MCM3, SVIL, CCT2, EHD1, TAP1, RPS29, GNA11, IQGAP3, SUSD1, SMAP2, GAK, BCAP31, GNL2, HARS2, GRIP1, SF3B1, PPIA, RAP1A, ACVR1B, RNF11, IGF2BP3, MAP1S, CASK, APRT,
WNT5A, DNAL4, PPP3CA, SH2D3A, NOMO2, MAPKAPK2, NXF1, EMD, SACM1L, LAMP1, SNX24, MSH5, RRAS2, VPS36, RPL10A, TMED1, EIF5B, TMED2, NAAA, SYNJ1, PLS3, NCBP1, HELLS, EIF4G1, ATP5F1B,
SLC25A3, UTP18, PTPN9, DOCK5, PPID, PUSL1, HSP90AA1, TPM2, WDR1, TARS1, GRAMD1A, RPL18, ADAM28, EXOC2, ALKBH7, COPA, SIK3, LAMB2, RHOT1, ASAH1, PICK1, G3BP1, ACVR2B, VPS28, BRAF,
SRSF2, KRT73, PIK3R1, MPRIP, KLC4, COL17A1, CIB1, CHMP2A, DNM1L, RPL14, PICALM, CCT5, ROR2, KCNJ11, DUSP3, SMC4, GSTP1, TELO2, TBC1D10B, CSNK1A1L, MRPL44, TUFM, ZRANB2, ARL2, TK1,
MAP4, RPL11, KHDRBS1, TM9SF1, TIA1, ACTR2, HSPA1L, MRPS15, GTPBP10, CAMK2G, DYNC1LI1, SEPTIN2, HNRNPUL2, IGF2R, RHOG, PRDX6, ABL1, MACF1, NAA38, PSMD9, HNRNPM, CACNA1A, RPS12, MEMO1, EIF3A,
NDUFA5, OSBPL3, THNSL1, VPS18, EFTUD2, CDK12, PABPN1, HSPA8, FXR1, S100A9, PPIL1, ELAVL1, GLUD1, CLTA, SPECC1, EPS15L1, YWHAZ, SNAPIN, HNF4A, DDX1, SAMHD1, CAMKK2, KARS1, PA2G4, SKP1,
GNB1, RPL26, UQCRC1, CLEC4M, RPS27, RPS14, TRAPPC5, MAGED2, YWHAB, TCERG1, CAMK2D, AP2S1, MEGF10, SURF4, KIT, DSC1, EBNA1BP2, MRPL51, DDX6, TSR1, DNAJA3, FIP1L1, STAT3, LIMK2, LUZP2,
VPS26A, TOMM34, RCC1, KHSRP, EIF3L, PHGDH, EXOC5, RBM42, CTLA4, MARK3, HK2, SF3A1, MRPL3, XPO4, NONO, PYCR2, TMEM94, MRPL18, SPTBN1, UTP3, NEK6, PKM, KCNQ1, CYCS, GRIA1,
PSMC1, C1QBP, CBLB, SLC25A4, KRT13, PDE4A, PRPF4, RAB8A, TASOR, COQ8A, MRPS10, RPLP0, ATP2B4, GYS1, GRSF1, AURKA, EEF1B2, ALDH1B1, SRP14, RINT1, TFRC, IGF2BP1, BLOC1S4, DNAJC9, PMVK,
GLYR1, BOLA2, XRCC6, FIG4, FAM110A, ATP5PD, ACTN1, KRT19, EZR, HNRNPH2, SARS1, MRPL50, XPO1, MOSPD2, ARPC3, ERBB2, DPM3, YWHAH, RPS25, PPP1CB, NEXN, TARDBP, SOS2, ATR, BNIP1,
RAB13, EIF3B, ITGA4, MPO, SPTLC1, SNAP23, HSPA1B, GNL3, PRDX3, ARAP1, DYNC1LI2, CLCN7, DCP2, CTNND1, HMGB1, OXA1L, RPS5, SYNJ2BP, PAWR, RALB, VARS2, SEPTIN8, ALDH3A2, PI4KA, AMPH,
PRKCQ, WDR6, GP1BB, FZD2, OSBP, GSTK1, ELP1, RNMT, SNRPA, POLD1, XPO7, MARK4, TCOF1, SEPTIN11, YWHAQ, AKR1C1, PFKL, RPS6KA1, GSTO1, MVP, RAB2A, KRT33A, TBC1D17, RPL36A, PDHA1,
DCD, ACOT9, UACA, ANKRD17, G3BP2, RPS9, FAM120A, KRT77, MAPK14, SCFD2, CDK7, NACA, CAPZA1, SERPINB12, RPL28, ATP6V0C, SNX3, MRPL20, MAPK13, RPS16, BLVRB, COX6C, EIF3E, COASY, GRPEL1,
NAPA, DDOST, HNRNPA3, GRIA2, TEC, VPS52, RBMX, TMPO, ALDH8A1, NUP214, TTLL12, COG3, PDZD8, VPS51, PDAP1, ALDH18A1, PLA2G4A, S100A7, EIF2AK1, MIF, SMAD2, PSMA7, OSBPL8, COXFA4, ATP6V1D,
SEC24B, MRM3, TPM1, ALYREF, PYCR1, XRCC5, SNRNP70, BMP2K, MRPL22, SEC16A, MAP4K5, NDUFA13, DRG1, CSNK2A2, LETM1, HBG2, TNFAIP8, DHX15, PER1, PRPF19, SRSF11, NARS1, MRPL12, CLASP2, MRPL17,
FKBP4, AARS2, HK1, CAND1, RBBP7, IPO4, NCK2, PSMC2, AIMP2, POLDIP2, CCNH, DBN1, DBR1, EIF3I, DHX16, PKN1, CNN2, MYO1C, PCBP2, ADAMTSL4, PDS5A, VASP, RPL35A, KPNB1, CDK9,
EIF2S1, FLG2, PUF60, PAK4, NDUFS1, TGM2, LYPLA1, PRPF8, RPS8, DENND1A, SYNCRIP, KRT5, GSN, ARHGAP17, RAI14, PER2, NSUN4, STX12, COPB1, CD59, PHLDA3, FLOT1, RPL3, MRPL55, NDUFS3,
RUFY1, NQO2, PIP4K2C, ITGB4, SREK1, RAB5A, MCAT, PDLIM5, AFF4, SNTB2, DOP1B, MTG1, CLNS1A, PFN1, CPS1, MRPL43, SCYL1, ASNS, ABCD3, PDIA6, SAR1A, PLIN3, DOK1, HLA-A, MRPS27,
VPS37B, FAM110B, MRE11, DNAJB1, DEK, MRPL54, DYNC1H1, TOP1, AIFM1, RPSA, YTHDF1, ATAD3B, RBM39, RFC1, AP2A2, FERMT1, H2BC12L, LANCL1, SEPTIN10, MAP1B, PTK2, LMNB1, MRPS14, KRT6B, DAZAP1,
TBC1D5, SLC25A5, PSMA2, KRT17, ACOX1, MYH14, PPM1B, KRT78, PSMA6, COPE, HNRNPA1L2, RPL19, ACOX3, ARPC1A, RCC2, LEMD3, PLK4, TFG, TUBGCP2, ANO5, SNCA, GEMIN5, HSPA9, LDHAL6A, UBASH3A,
LYN, PTPN23, KRT10, SLIRP, GRIA4, TUBB3, TAOK1, FDFT1, ACSM3, TMOD3, GDI2, MPP1, DCX, EMG1, PARP1, XPOT, MACROD1, MRPS16, NQO1, SEC61A1, RHOF, KRT8, RPL10, TTBK2, RPLP1,
DDX27, VRK1, FARSA, BAIAP2, FGD3, EP400, FURIN, CCT3, FASN, PRRC2C, ERGIC1, MRPL21, ANKRD28, NRF1, DIS3, CTNNA1, ARHGAP1, H2BC3, LMO7, AP3M1, HCK, SNX9, MNAT1, UBTF, TBKBP1,
TBC1D15, MAP2K3, PDCD5, MRPS9, NUCLEOLIN, AGO1, SMARCA5, PDCD6IP, ARPC2, BAG6, PRKCD, DDX42, IGHA1, RPS24, JAK1, TNPO1, STK10, ROCK1, HNRNPC, PITPNM1, SNX13, POLR2C, RBM12, YBEY, CD3D,
RPA2, NCSTN, LSM12, MRPS23, KPNA2, HRNR, SSBP1, SNRPA1, PSIP1, UBASH3B, PSMG2, RIN1, AP3S1, SART1, EXOC3, ESYT2, SRPK2, ARG1, HIP1, LRRC59, RACK1, REPS1, TANK, ZFP91, TTC9C,
PCCB, RPS6KA6, SUB1, SIK2, SSR4, TEFM, MRPL27, TRAF2, ANAPC5, CTSD, ACAD9, CIRBP, TMX1, TRMT61A, TMED10, DAPK3, EIF3D, GOLPH3, CD2AP, THRAP3, COG5, PDHB, NTPCR, EWSR1, CPT2,
MASP1, TOR1AIP1, SGK3, DST, MRPL4, FER, VAPB, POLR1C, VPS25, VAMP3, SEC31A, CTNNB1, HIPK1, FERMT3, ADRA1B, CDK13, PRDX5, PABPC1, STRAP, VAPA, CLN5, INPPL1, RPL12, GSK3B, RPS15,
GOSR1, UBAP2L, FRYL, NOB1, GART, U2AF2, RAP2B, TKT, EIF4A1, SGPL1, VTA1, C2CD5, IKZF1, ECH1, IDI1, ATP6V1H, HNRNPK, CSNK1A1, XRN2, DDB1, NDUFV1, H2AC19, EEF1A1, EEF2, MON2,
MTHFD2, PHLDA1, HSPB1, TMED9, POLRMT, SDCBP, EPHB2, AP2B1, ARHGEF5, TMEM59, HSP90AB1, PRKAA1, RPS6KA4, IGKC, MRPS2, TRAPPC4, DSP, ACTBL2, TWNK, RRP12, DDR1, ABCB7, CBX3, NUP107, CACYBP,
PPP2R2A, TNFRSF14, YBX1, RIC8A, HACL2, SNRPD1, RBM3, CTSA, ETF1, SNRPD2, TAGLN2, SPC25, SFT2D2, ERLIN2, GRIP2, ARFRP1, CDC42SE2, STAT5A, RPL17, STMN1, DHX30, BCLAF1, SRRM2, AK2, UQCRC2,
CSNK2B, KLC1, ITSN2, SRSF6, RPL36, LRPPRC, DNAJA1, GTF2B, GSTM3, CRK, EPRS1, MRTO4, AARS1, CSNK2A1, GTF2I, DLD, FARS2, MRPL47, ARFGEF2, MOGS, DKC1, CLK1, ARMC8, SOS1, TUBB2A,
CALML5, ESD, DCK, DNAH2, MRPS30, VDAC2, AGK, PAICS, DCTPP1, CDC42BPB, STIP1, KNTC1, AP1B1, RPL13A, MRPS21, CLTC, H2AZ2, TIMM21, EXPH5, NECAP1, CKAP4, UPF1, TUBB, FLII, AGO2,
SF3B4, TRMT2A, CDK5, TXLNA, EPS15, ALPK3, SMAP1, MRPS17, MYO1A, CSNK1E, SHMT2, ACTC1, PHF5A, DARS1, CDH1, PTPN6, ABCE1, RPS6KA2, ANP32B, RBM28, MRPL37, GNB4, SEPTIN7, MVB12A, SART3,
SRSF9, RUVBL2, AASS, DSG1, PDS5B, ERBB3, PCMT1, FLNA, KRT15, PRP4K, NDUFS8, SCIN, NEK9, PSEN1, CAB39, CALR, PSMD6, DDX50, USP9X, STX7, IFNAR1, MCU, RALBP1, HNRNPD, DNM3,
PDLIM7, LDHB, CNP, EDC4, RPS15A, ATP5PO, PARS2, SLC25A18, HNRNPH1, H2BC11, SACK1A, CCM2L, DNAJC7, MRPS28, RAB5B, VPS33B, SLC25A10, CHLSN, SPECC1L, NDUFAF3, RPL23, AHCY, ATP6V1C2, PRKAB2, SSRP1,
RHEB, MRPL11

Set: AP2M1
adaptor-related protein complex 2, mu 1 subunit. This gene encodes a subunit of the heterotetrameric coat assembly protein complex 2 (AP2), which belongs to the adaptor complexes medium subunits family. The encoded protein is required for the activity of a vacuolar ATPase, which is responsible for proton pumping occurring in the acidification of endosomes and lysosomes. The encoded protein may also play an important role in regulating the intracellular trafficking and function of CTLA-4 protein. Two transcript variants encoding different isoforms have been found for this gene. [provided by RefSeq, Jul 2008] (NCBI Entrez Gene Database, 1173)
Link: http://www.ncbi.nlm.nih.gov/gene/1173
